# propionate-CoA ligase activity (GO:0050218)

Organism: Homo sapiens
Source: miEAA, GO Annotations indirect mature

microRNAs (19):
hsa-miR-1250-3p, hsa-miR-125b-5p, hsa-miR-130a-5p, hsa-miR-153-5p, hsa-miR-191-5p, hsa-miR-23a-3p, hsa-miR-23b-3p, hsa-miR-23c, hsa-miR-25-3p, hsa-miR-335-5p, hsa-miR-34a-5p, hsa-miR-3680-3p, hsa-miR-4480, hsa-miR-450b-5p, hsa-miR-507, hsa-miR-557, hsa-miR-579-3p, hsa-miR-664b-3p, hsa-miR-7849-3p
